microRNA set: STRN
Species: Homo sapiens
Database: miEAA, miRTarBase mature

microRNAs (70):
hsa-miR-6831-5p hsa-miR-30b-5p hsa-miR-6868-3p hsa-miR-621 hsa-miR-5197-5p hsa-miR-539-5p hsa-miR-7157-3p hsa-miR-342-3p hsa-miR-1277-5p hsa-miR-6083 hsa-miR-758-5p hsa-miR-6873-3p hsa-miR-6783-3p hsa-miR-4642 hsa-miR-4500 hsa-miR-568 hsa-miR-6889-3p hsa-let-7e-5p hsa-miR-580-3p hsa-miR-3140-3p hsa-miR-3690 hsa-miR-3146 hsa-miR-30c-5p hsa-miR-3927-3p hsa-miR-5011-5p
hsa-miR-8485 hsa-miR-1301-5p hsa-miR-6734-3p hsa-miR-1343-3p hsa-miR-4539 hsa-miR-218-2-3p hsa-miR-4458 hsa-miR-3667-3p hsa-let-7g-5p hsa-miR-4637 hsa-miR-618 hsa-miR-197-3p hsa-miR-98-5p hsa-miR-4724-5p hsa-miR-4762-5p hsa-miR-584-5p hsa-miR-7110-3p hsa-miR-583 hsa-let-7i-5p hsa-let-7b-5p hsa-miR-141-5p hsa-miR-6737-3p hsa-miR-5008-3p hsa-miR-4313 hsa-miR-4712-3p
hsa-miR-3935 hsa-miR-8064 hsa-miR-155-5p hsa-let-7a-5p hsa-let-7f-5p hsa-miR-6817-3p hsa-miR-554 hsa-miR-656-3p hsa-miR-4708-5p hsa-miR-190a-3p hsa-miR-603 hsa-let-7c-5p hsa-miR-299-5p hsa-miR-30d-5p hsa-miR-30a-5p hsa-miR-4254 hsa-let-7d-5p hsa-miR-484 hsa-miR-6502-5p hsa-miR-30e-5p
